Pantothenate and CoA biosynthesis
Saccharomyces cerevisiae, YeastEnrichr library KEGG 2019

Set type: genes taking part in a curated pathway

Genes (15):
ILV5 ILV6 CAB3 ILV3 BAT1 CAB5 ECM31 BAT2 CAB1 PAN5 CAB2 LYS5 ILV2 PAN6 CAB4
